# age related macular degeneration 4

Organism: Homo sapiens
Source: Alliance of Genome Resources disease annotations
Evidence codes: IAGP association of genotype and phenotype; IEA electronic annotation

An age related macular degeneration conferred by variation in the CFH gene on chromosome 1q31.

Associated genes (1):
- CFH (complement factor H): implicated, IAGP | implicated via orthology, IEA based on Cfh (Mmu)

Identifier: DOID:0110017
Synonyms: ARMD4
Parent terms: is a age related macular degeneration
